CNRIP1 (Homo sapiens): relations recorded in curated interaction databases

CNRIP1 interacts with BRCA1 (BioGRID) [PMID 22990118]; C20orf203 (IntAct/BioGRID) [PMID 26186194, 28514442, 33961781]; CAP2 (BioGRID) [PMID 24981860]; DDX39A (BioGRID) [PMID 32393512]; GCH1 (IntAct/BioGRID) [PMID 16696853]; GRSF1 (BioGRID) [PMID 32645484]; KCTD2 (IntAct/BioGRID) [PMID 28514442]; KCTD5 (BioGRID) [PMID 26186194, 33961781]; MAPT (IntAct) [PMID 35063084]; NSRP1 (BioGRID) [PMID 26475744]; PGLYRP1 (IntAct/BioGRID) [PMID 26186194, 28514442, 33961781]; PRTFDC1 (IntAct/BioGRID) [PMID 32296183]; RBM18 (IntAct/BioGRID) [PMID 26186194, 28514442, 33961781]; RUNX1 (IntAct) [PMID 35914814]; UTP4 (IntAct/BioGRID) [PMID 26186194, 28514442, 33961781]; VDR (BioGRID) [PMID 24981860]; YIF1A (IntAct/BioGRID) [PMID 32296183]; YPEL5 (BioGRID) [PMID 20580816]; ZFP41 (IntAct/BioGRID) [PMID 26186194, 28514442, 33961781].